Organism: Gallus gallus
Source: Gene Ontology annotations
Aspect: biological process
Evidence codes: IEA electronic annotation

Genes annotated directly (1):
- EDNRB (endothelin receptor type B): involved in, IEA

GO term: negative regulation of neuron maturation
Any process that stops, prevents, or reduces the frequency, rate or extent of neuron maturation.
Identifier: GO:0014043
Synonyms: down regulation of neuron maturation; down-regulation of neuron maturation; downregulation of neuron maturation
Parent terms: is a regulation of neuron maturation; is a negative regulation of cell maturation
Regulates: negatively regulates neuron maturation
